Organism: Homo sapiens
Source: Harmonizome dataset GO Molecular Function Annotations 2023
Set type: molecular function
Association: gene-molecular function associations from curated gene annotations
Measurement: association by literature curation

Genes (38):
ASMT, BCDIN3D, BUD23, CARNMT1, COMT, COMTD1, COQ3, COQ5, DCPH1, DNMT1, DNMT3B, ECE2, EEF1AKMT1, EEF1AKMT2, EEF1AKMT3, EHMT1, GAMT, HEMK2, HENMT1, INMT, LCMT1, MEPCE, METTL3, METTL4, MGMT,
NDUFAF7, NSUN3, NSUN4, PCMTD1, PRMT1, PRMT3, PRMT5, PRMT7, PRMT8, RRP8, SUV39H1, TGS1, TRMT2A

Gene list: methyltransferase activity
Catalysis of the transfer of a methyl group to an acceptor molecule. (Gene Ontology, GO_0008168)
Link: http://amigo.geneontology.org/amigo/term/GO:0008168
